# TG(18:1(9Z)/22:5(4Z,7Z,10Z,13Z,16Z)/22:6(4Z,7Z,10Z,13Z,16Z,19Z))

Organism: Homo sapiens
Source: Harmonizome dataset HMDB Metabolites of Enzymes
Set type: metabolite
Association: protein-metabolite associations by manual literature curation
Measurement: association by literature curation

Genes (34):
CEL, MOGAT3, SLC27A1, APOC3, CES1, PNPLA3, CD36, LIPE, P4HB, CPT1B, DGAT1, MTTP, PLB1, MGLL, LPL, CPT1A, CETP, APOA5, APOA4, PNLIP, LIPC, MOGAT1, PNLIPRP2, LIPG, CPT2,
LIPA, PNLIPRP1, PNPLA4, APOB, DGAT2, APOA1, LIPF, MOGAT2, APOE

Link: http://www.hmdb.ca/metabolites/HMDB50159
